Organism: Homo sapiens
Source: Enrichr library Descartes Cell Types and Tissue 2021
Set type: marker genes of a cell type
Resource: https://descartes.brotmanbaty.org/bbi/human-gene-expression-during-development/

Genes (158):
ABCC8, ACVR1C, ADGRA1, AMN, ARX, ASB9, ASIC2, ATXN8OS, BAIAP3, BTBD17, C22orf42, CACNA1A, CALCR, CEP126, CERKL, CHGA, CHRND, CIBAR2, CIROZ, CLDN18, CLTRN, CNGA3, CRH, CRYBA2, DCDC1,
DDC, DEUP1, DMRTC1B, DNAH5, DUSP9, ECEL1, EDN3, EGR4, ELAPOR1, ELFN2, ENO1P1, EPHA8, ERO1B, EYA2, FAM135B, FEV, FFAR4, FTCD, G6PC2, GAD2, GAGE10, GCG, GCK, GHRL, GIPR,
GJD2, GLRA3, GPC5-AS1, GPD1, GPR158, GRHL3, GRIA3, GRM4, GUCA2B, HADH, HEPACAM2, HHATL, HTR1F, IAPP, IGFBPL1, INS, INS-IGF2, IRX2, IRX2-DT, ISL1, ISX, KCNH6, KCNJ3, KCNJ6, KCNK16,
KCNMA1, KCNMB2, KLHL32, KLK12, LHX4, LINC00616, LINC00905, LINC00907, LINC01014, LINC01548, MAB21L4, MAFA, MIR7-3HG, MLXIPL, MS4A8, MUC5B, MUCL1, NAMA, NECAB2, NEUROD1, NEUROD2, NEUROG3, NKX2-2, NKX2-2-AS1, NKX6-3,
NOL4, NR0B1, PAX4, PAX6, PCSK1, PCSK2, PHGR1, PLCXD3, PLPPR1, PPP1R14C, PPP1R1A, PPY, PROC, PTPRN, PTPRN2, PYY, QPCT, RAB26, RBP4, RFX6, RGS4, RGS7, RIPPLY3, RN7SL164P, RPS10P2,
SCGB2A1, SERPINA10, SERTAD4BP, SGO1-AS1, SHISAL2B, SLC17A6, SLC22A14, SLC26A4-AS1, SLC30A8, SLC34A3, SLC35F4, SLC45A2, SLC6A4, SST, SSTR3, SSTR5-AS1, ST18, ST6GALNAC5, STXBP5L, SYNDIG1L, SYNGR4, TMEM190, TMEM61, TMPRSS6, TPD52,
TRPC7-AS1, TRPM5, TSPAN1, TTR, TUNAR, UCN3, VWA5B2, Y RNA

Gene set: Islet endocrine cells in Pancreas
